Compound: A 77636
Species: Homo sapiens
Database: Probes & Drugs

Targets (51):
- LMNA (lamin A/C): biochemical pActivity 4.8
- CAWG_05553: cellular pActivity 5.47
- GPR35 (G protein-coupled receptor 35): cellular pActivity 5.5
- CYP2C19 (cytochrome P450 family 2 subfamily C member 19): biochemical pActivity 5.1
- ADRA2C (adrenoceptor alpha 2C): biochemical pActivity 7.14
- GPR119 (G protein-coupled receptor 119): cellular pActivity 5.73
- PMP22 (peripheral myelin protein 22): biochemical pActivity 4.72
- DRD1 (dopamine receptor D1): agonist; biochemical pActivity 8.74; cellular pActivity 8.1
- MAPK1 (mitogen-activated protein kinase 1): biochemical pActivity 4.6
- DRD2 (dopamine receptor D2): biochemical pActivity 5.75; cellular pActivity 5.81
- FFP: biochemical pActivity 4.28
- TP53 (tumor protein p53): biochemical pActivity 4.6
- MTOR (mechanistic target of rapamycin kinase): cellular pActivity 4.73
- TMEM97 (transmembrane protein 97): biochemical pActivity 6.12
- TGR: biochemical pActivity 5.1
- AGTR1 (angiotensin II receptor type 1): cellular pActivity 5.5
- THPO (thrombopoietin): biochemical pActivity 5.0
- CX3CR1 (C-X3-C motif chemokine receptor 1): cellular pActivity 5.8
- FPR3 (formyl peptide receptor 3): cellular pActivity 5.51
- GPR65 (G protein-coupled receptor 65): cellular pActivity 5.84
- SLC6A3 (solute carrier family 6 member 3): biochemical pActivity 6.32
- ADRA2B (adrenoceptor alpha 2B): biochemical pActivity 6.05
- ADRA2A (adrenoceptor alpha 2A): biochemical pActivity 6.05; cellular pActivity 6.54
- ALDH1A1 (aldehyde dehydrogenase 1 family member A1): biochemical pActivity 4.4
- CYP2D6 (cytochrome P450 family 2 subfamily D member 6 (gene/pseudogene)): biochemical pActivity 4.5
- KMT2A (lysine methyltransferase 2A): biochemical pActivity 4.68
- ADGRF1 (adhesion G protein-coupled receptor F1): cellular pActivity 5.58
- DRD3 (dopamine receptor D3): biochemical pActivity 6.26
- SLC6A2 (solute carrier family 6 member 2): biochemical pActivity 6.02
- FPR1 (formyl peptide receptor 1): cellular pActivity 4.66
- GAA (alpha glucosidase): biochemical pActivity 5.0
- KDM4E (lysine demethylase 4E): biochemical pActivity 4.65
- CYP3A4 (cytochrome P450 family 3 subfamily A member 4): biochemical pActivity 4.6
- DRD4 (dopamine receptor D4): biochemical pActivity 6.25
- DRD5 (dopamine receptor D5): biochemical pActivity 8.52
- NPSR1 (neuropeptide S receptor 1): biochemical pActivity 4.5
- GMNN (geminin DNA replication inhibitor): biochemical pActivity 4.8
- ADRA1B (adrenoceptor alpha 1B): biochemical pActivity 5.38
- HPGD (15-hydroxyprostaglandin dehydrogenase): biochemical pActivity 4.45
- GPR183 (G protein-coupled receptor 183): cellular pActivity 5.5
- GLP1R (glucagon like peptide 1 receptor): cellular pActivity 5.84
- FBXO3 (F-box protein 3): biochemical pActivity 4.35
- MEN1 (menin 1): biochemical pActivity 4.68
- RORC (RAR related orphan receptor C): biochemical pActivity 4.6
- CHRM2 (cholinergic receptor muscarinic 2): cellular pActivity 5.45
- NFKB1 (nuclear factor kappa B subunit 1): biochemical pActivity 5.2
- MAPT (microtubule associated protein tau): biochemical pActivity 4.72
- ADRB2 (adrenoceptor beta 2): cellular pActivity 5.78
- HIF1A (hypoxia inducible factor 1 subunit alpha): biochemical pActivity 5.4
- FTL (ferritin light chain): biochemical pActivity 4.8
- APLNR (apelin receptor): cellular pActivity 5.56
